Organism: Drosophila melanogaster
Source: Gene Ontology annotations
Aspect: molecular function
Evidence codes: IBA biological aspect of ancestor; ISS sequence or structural similarity

Genes annotated directly (1):
- CG8128 (uncharacterized protein): enables, ISS; IBA

GO term: NADH pyrophosphatase activity
Catalysis of the reaction: NADH + H2O = AMP + NMNH + 2 H+.
Identifier: GO:0035529
Synonyms: NADH diphosphatase activity; NADH pyrophosphohydrolase activity
Parent terms: is a dinucleotide phosphatase activity
